Gene set: PMC4697333 F3
Species: Homo sapiens
Database: Enrichr library PFOCR Pathways 2023
Study: PMC4697333
Set type: genes read from a pathway figure of a published paper
Resource: https://pfocr.wikipathways.org/

Genes (90):
TCF3 EPN1 SPEN CUL1 NUMBL DLL3 NOTCH2 HEY2 MNT PSEN1 MAPK3 DLK1 JAG1 TP53 SYNJ2BP MAML1 SAP30 HES6 DLL4 ADAM17 FHL1 CHUK FURIN MIB1 MAML2
SMAD3 ARRDC1 JAK2 MDM2 APP ASB2 HDAC9 NCOR2 BCOR DTX2 ADAM10 JUN PIK3R1 CAMK4 DTX1 ASCL1 RYBP STAT3 LCK HES1 SIN3A MXD4 LFNG ESR1 SNW1
APBB1 CTNNB1 RND3 MAPK1 PRKCQ PIK3R2 CCN3 HDAC1 CNTN1 CILK1 GSK3B RELA YY1 BLOC1S1 LEF1 SKP2 EP300 WDR12 MAGEA1 MXD1 MFAP2 RNF2 SMAD1 NOTCH1 JAG2
RYBP-PS KAT2B RING1 AKT1 WWP1 RBPJ RUNX3 SRC ITCH HDAC2 PSEN2 CCNC PRKCZ CHAC1 NUMB
